Transcription factor: FOXA1 (forkhead box A1)
Species: Homo sapiens
Database: ChEA3 tissue library, heart
Content: genes co-expressed with the factor in samples of this tissue

Co-expressed genes (300):
FLRT3, CCKBR, AMOT, TOX3, DGKK, APELA, SALL1, HNF1B, NCAPD2P1, PRDM1, NR6A1, SLC10A4, TRPM6, ATOH1, MINAR1, CAPN13, FGD6, OVOL2, DSCAM, CLDN2, UNC5D, GLYATL1P2, RP11-142C4.4, ERVV-2, EPHA6,
STXBP5L, FKBP1AP2, SMARCC1, GLYATL2, SYT10, NASP, RFX6, PTPN13, GLYATL1P4, NUCLEOLIN, NEO1, SOFU1, CASK, ZNF280B, PEG10, VIL1, PLPPR1, RP11-551G24.2, RPL17P22, SKA1, UGT3A2, CCDC34, ACVR2B, ZNF280C, AIM2,
RP11-142C4.5, SYTL5, KIT, BRCC3P1, NPY, TRIM71, FZD5, PROM1, WDHD1, ITLN2, HHEX, AADAT, PRRC2C, TPM3P9, ST8SIA3, CTAGE14P, LINGO2, RPL5, TAC3, EXPH5, POLA1, CPSF3, RP11-1275J23.3, CAB39P1, KIAA1958,
OTX1, SEPTIN3, CLVS2, CTC-260E6.7, SCAF4, ZNF93, TPM3P6, RP11-65E22.2, LAGE3P1, RAD51AP1, MTAPP2, RUBCNL, DEPDC1B, CBX1, KIF15, RAB25, OR51Q1, RP6-149D17.1, SEMA3E, OR7E117P, ESRP1, ANKRD45, KCNK10, ZNF608, CSE1L,
NKX2-3, PROKR1, SMC1A, SLC25A39P1, RP11-576C12.1, CXCR4, LRRN1, CSNK2A2, NPM1P43, CGN, PNN, SIN3A, AL121578.5, HNRNPD, KDM6A, RP11-235G24.2, CPAP, CBX5, AC012501.3, SPDL1, RP11-91J3.1, RP11-175P13.3, ISL1, JADE3, DTL,
HACD3, ACSBG2, EZH2, WNK3, RP11-162A23.5, ISX, KIF4A, FOXI2, NUP50, CDCA7, ENO1P2, EXO1, BRWD3, USP51, SOST, SLC17A8, TXNP5, MKI67, SGPL1, C5, FAM184A, RFWD3, STIL, RP11-1035H13.3, CDC6,
CCDC77, RPL6, TET1, RP11-589M4.4, VN1R82P, HELLS, THAP5P1, STOX1, GRHL2, NCAPH, RP11-268I9.1, FAM89A, RASSF10, CTD-2339M3.1, STRBP, PSTPIP2, PPM1H, ACRV1, POLD3, RP11-420K14.3, POLHP1, AC023283.1, AFF2, FOLR1, TIAM2,
MCM8, PTCH1, P3H2, HNF4A, CRIPTOP7, POU2F1, DYDC2, FANCD2, CHST9, RP11-1396O13.2, TCF20, WFDC2, PRKD1, FBXO5, CSTF3, CHRNB4, CEP72, FANCI, KDM1A, RRM2, SPRY4, PRIM1, IHH, CHRNA3, RNASEH1P1,
RIPPLY3, KIF24, NPM1, RP11-214K3.5, ZNF730, NRP2, ST8SIA2, ZNF334, RP11-325L12.5, LRIG3, CHEK1, ATP6V0A2, MRPL53P1, ZC4H2, TIAM1, MYO6, RSL24D1P3, ATP5MFP6, ZNF391, RGPD1, BCL9, ANKRD61, GOLM1, RPS3AP34, MCM10,
PLPPR5, ESPL1, MSH2, SALL4, KIF23, SMC3, SENP1, BRIP1, CCDC150, EPHB2, KIF5C, HMGXB4, SPTSSB, CDC7, FIRRM, PET117, RAB3B, DUSP6, SLC35B4, NLN, DNA2, CNOT1, LSM12P1, ZNF134, BNIP3P17,
MASTL, AGO1, CPN1, PASK, PABPC1, PRR14L, GINS1, ZSWIM6, LYPD6B, CCNJ, CRACD, ALG8, RP11-332O19.2, EML5, ZBTB39, SSBP3, ZNF571, RP11-420K14.6, BLM, RP11-624D20.1, GREB1L, RCN2, E2F5, REST, ZDHHC23,
RP11-1396O13.1, CIT, RPL21P121, NEMP1, PSKH2, ZNF280A, ENPP2, ENPP7P8, BUB1B, RPS20P21, PPFIBP2, HJURP, SRRM1, XRCC5, APEX1, APOM, PAICS, RFC3, TTLL4, VN1R81P, LYPD6, ADAM28, RP11-746P2.3, ZNF695, HASPIN
